Organism: Gallus gallus
Source: miEAA, miRBase Seed family mature

microRNAs (1):
gga-miR-1795

microRNA set: CAAGAUG
